Transcription factor: ZBTB47 (zinc finger and BTB domain containing 47)
Species: Homo sapiens
Database: ChEA3 tissue library, prostate
Content: genes co-expressed with the factor in samples of this tissue

Co-expressed genes (300):
EMILIN1, ADCY5, LTBP4, NISCH, SPEG, CTDSP1, PIP5K1C, FZD7, IQSEC1, ADGRA2, TNXB, PKD1, CBX7, LIMS2, BOC, ARHGEF17, ADAM33, PPP1R12C, D2HGDH, PTPN23, PDLIM7, TNRC18, GAK, DES, HTRA3,
SEMA4C, ZNF423, JPH2, GLI2, DMPK, MYO15B, FLNA, SOD3, SMTN, CAPN10, TUBGCP6, ELN, PLXNB1, PDGFRB, RP11-958N24.1, FBLN1, OBSL1, FOXP4, ADD1, SHANK3, ZBTB4, PKD1P1, TNS1, CACNA1H, TMEM175,
GRIK5, FYCO1, PLXNB2, ADAMTSL2, CHRD, PNMA8B, ITGA7, PRR12, KMT2B, SUN2, SNED1, ZSCAN18, KANK2, COL18A1, LAMB2, SYNPO, FHIP2B, COL16A1, SORBS3, CIC, TRAPPC12, ITPKB, GIGYF1, TRANK1, LRCH4,
UBA7, CASKIN2, IL17RC, DOCK6, HDAC4, IDUA, ITGA9, LRP1, PALM, TNS2, PKD1P6, RTEL1-TNFRSF6B, AOC3, KLHL29, NCOR2, DAAM2, SGSM2, PLIN4, ADAMTS10, SETD1B, PTGIS, RFTN1, SNRNP70, SH3RF3, GORASP1,
CACNA2D2, HIC1, BICRA, CNNM3, THRA, P4HTM, MAN2B2, RNF123, GSN, FAM193B, ZC3H7B, RASL12, ADRA2C, FGD5, TSC2, PKDCC, NBEAL2, TAGLN, FAIM2, SLC12A4, BAHCC1, MAU2, SIN3B, CTIF, BIN1,
CUL9, DNAH1, CNN1, TOM1L2, FLNC, SRF, NUCB1, AP5Z1, USP20, NCKAP5L, EXD3, TCF7L1, KIAA1755, LTBP3, ABTB1, IRAG1, JPH4, GPR17, MAPK8IP3, FBLN2, PLXND1, DNAJB2, CAND2, EVC, OBSCN,
COL4A4, FAM107A, MGRN1, HMCN2, TFEB, IGSF9B, TNK2, MYH11, COLQ, CYP27A1, PRRT3, CSDC2, LENG8, CSF1R, PER1, ULK1, WDR6, FLYWCH1, DTX2P1, MLLT6, MYLK, MBD6, ZDHHC1, PTPRS, CYS1,
TGFB1I1, TLN1, CABIN1, TBC1D17, DYSF, EPHB6, ARHGAP1, EBF4, HDAC5, SLC4A3, PDZRN3, MARK4, SLC12A9, MEF2D, PNPLA7, ARHGEF40, PPP6R2, PODN, AMT, RP11-274B21.3, SYMPK, AEBP1, PLXNA3, SCAP, SH2B1,
SOX13, PTOV1, TMEM127, ARID5A, B4GALT7, ZNF469, TEAD3, DENND2B, COL4A2, COL5A3, DMWD, FBRS, FGFR1, PACS2, HEPH, TSPOAP1, TIMP2, DCHS1, CCDC9, PLB1, NXPH3, ATG4B, STAB1, GABBR1, KCNIP3,
ZNF513, RNF112, DLGAP4, RP11-514P8.6, COL14A1, ACTG2, MRAS, PHF1, NFATC4, ZNF444, RP5-966M1.6, RASD2, SYNGAP1, CYB5R3, NPDC1, CCDC69, ZNF316, HSPG2, BBS5, MN1, SGSM3, ABL1, ATOH8, ZAP70, TTLL3,
FZR1, KANSL3, MYO7B, SYNGR1, NOTCH3, MYO9B, TNFSF12, CICP14, PCDHGC3, JUND, ACOX3, RP11-192H23.4, NATD1, PDCD1, RHOB, MRGPRF, ZNF516, IGFBP5, ZMIZ2, VIT, ATN1, SEMA3B, TIMP3, FOXF1, COL15A1,
HEXD, GAS6, COL27A1, ZC3H4, RAB11FIP3, PNKD, MEGF8, VIPR1, FBXL7, TMEM63A, EPAS1, MRC2, TMEM94, SLC27A1, PI16, COL23A1, NLGN3, JUNB, SSC5D, ATF6B, SLIT3, GALNT17, SLC22A17, SIX5, STIMATE-MUSTN1
